Organism: Homo sapiens
Source: ChEA3 tissue library, osteoblast
Content: genes co-expressed with the factor in samples of this tissue

Co-expressed genes (299):
DLX6, NUDT10, PABIR1, ADAMTS2, KCNMB2, PRR5L, SLAIN2, EYA2, ZMYND11, KRAS, HEY2, TFCP2, SOX6, ID4, DACT1, STK17A, EN1, CNKSR2, AKT3, FOXJ2, INSYN1, NACAD, SLC1A4, FNDC1, ABLIM1,
MMP16, SYBU, WASF2, ALCAM, ARHGAP42, BACE1, ZC3H12B, KAZN, PCDHB7, NAP1L3, RAB7B, SEC63, OLFML2A, KDM1B, LTC4S, ZFP69, PTPN21, SDC2, DLG3, ZBED3, KLHL42, ALDH1L2, PRDM2, SIPA1L1, SLC4A4,
ATP5PBP5, ZNF532, ZNF25, C22orf23, AFAP1, BTLA, PARVA, RWDD4, LURAP1L, KIAA1217, DGKI, GAREM1, HS6ST1, SLC38A1, DLGAP4, ZNF41, CALHM5, PABPC5, HIVEP1, TMEM43, NPR3, ENAH, TMEM117, WASF1, CRTC3,
DOK6, USP25, AUTS2, MMGT1, MYO5B, TTLL1, FZD7, KIF1B, ZIC4, ROCK2, TMEM268, WIPF2, PAFAH1B1, TGFBR1, GAP43, GHR, ATP11A, UNC5D, ANKFN1, ARMCX2, ATF7, SBDS, LATS1, BACH2, ZNF507,
TMEM168, TSEN15, RAB23, KLF6, CYYR1, TEAD1, ZNF454, ZFR, PCDHGA2, FEZ1, CPE, ACOT12, GSK3B, GUCY2C, FERMT2, NECTIN1, KRT16, SYNJ1, DNAH10OS, RP11-835E18.4, SYNJ2, PDZD8, VN1R83P, ZNF827, PSAT1,
COL1A1, AMMECR1L, RAB30, ZHX1, PHF20, FGFRL1, GUCY1B1, GLIPR2, IDE, WSCD2, TIMP2, NEO1, YAP1, ARHGEF2, RAB39B, PAPSS1, MTHFD1L, PLCB1, KLHL20, MAP1A, IL18RAP, LAMP5, KIAA0232, AGT, PSD2,
PEA15, ZNF664, VPS36, FBXO11, CILK1, CCDC92, QSER1, ARHGAP21, SGPL1, SLC23A2, GRIK1, FAM120A, OLFML3, CTTNBP2NL, ALDH4A1, ZFP3, ATL1, DAGLA, PCDHB6, ALKBH8, IVNS1ABP, KCNA1, LIMA1, GALNT1, NCOA6,
PRKD3, CAMSAP2, SEPTIN11, ADSS2, E2F5, DIP2C, CCN2, OTUD7A, FLRT3, KLHDC10, PLXNA4, MAP9, GPCPD1, YY2, MSRB3, COL14A1, SSPN, MTMR2, HEATR5A, PCDHGB1, ZNF621, PAK2, HIPK1, BPGM, CCSER2,
LRRC4C, GMDS, MTMR9, PCDHGA11, ZNF705A, VCAN, MEX3B, NOTCH3, PRPS1P2, MBNL1, TUBB2A, SGMS2, METTL4, ZNF30, NUDT11, ANK2, KPNA3, EDIL3, ACTR2, ZFP69B, THNSL1, FAM133A, SOS2, RP11-258C19.4, SLC36A1,
DUSP8, NTRK2, C5orf24, ZNF146, CLOCK, TSTD2, SCML2P2, UBTD2, TMEM169, BICRAL, ZIC1, MCF2, SLC12A6, SCYL2, CDH12P2, RC3H2, ZNF542P, AMER1, KMT5B, RIMKLB, TCEA1, SPARC, POU6F1, C11orf87, UBE2D4,
SPECC1L, RABEP1, PCDHGB2, HGSNAT, YWHAH, MED1, PALM, UTP14C, MBLAC2, EIF4E3, PCDHGA9, RP11-266L9.6, PTP4A1, ENTPD2, MFAP5, MAPK1, ZNF34, HSPG2, CYP4X1, CAMKK2, FAM131B, JAG1, MTCL2, CNTN4, KRT9,
TLL2, ZNF449, SLC37A3, COG5, RP11-795F19.5, MARS1, SEC24B, ZNF592, HMCN1, BMPR2, FARP1, GOLIM4, XPOT, ATP1A2, PCDHGB7, ASNS, FHIP2A, TERF1, XYLT1, RDX, DSP, RALGAPB, PIGK, LANCL3

Transcription factor: DLX5 (distal-less homeobox 5)
